# cthrc1

Organism: Homo sapiens
Source: Harmonizome dataset GeneRIF Biological Term Annotations
Set type: biological term
Association: gene-biological term associations from literature-supported statements describing functions of genes
Measurement: association by literature curation

collagen triple helix repeat containing 1. This locus encodes a protein that may play a role in the cellular response to arterial injury through involvement in vascular remodeling. Mutations at this locus have been associated with Barrett esophagus and esophageal adenocarcinoma. Alternatively spliced transcript variants have been described. [provided by RefSeq, Jan 2012] (NCBI Entrez Gene Database, 115908)

Genes (4):
- CTHRC1 (collagen triple helix repeat containing 1)
- ASCC1 (activating signal cointegrator 1 complex subunit 1)
- MMP9 (matrix metallopeptidase 9)
- DPAGT1 (dolichyl-phosphate N-acetylglucosaminephosphotransferase 1)
